MP_ABSENT_MOLARS
Mus musculus, MSigDB 2026.2.Mm, Mammalian Phenotype Ontology

absence of the most posterior teeth located on either side of the jaw, and characterized by a large crown and broad chewing surface

Exact source: MP:0003931

Members (6):
Edar, Lef1, Msx1, Pax9, Traf6, Wnt10a
